# T-tubule (GO:0030315)

Organism: Homo sapiens
Source: miEAA, GO Annotations indirect mature

microRNAs (382):
hsa-let-7a-3p, hsa-let-7b-3p, hsa-let-7b-5p, hsa-let-7f-1-3p, hsa-let-7f-2-3p, hsa-miR-1-3p, hsa-miR-100-5p, hsa-miR-106a-5p, hsa-miR-106b-5p, hsa-miR-10a-5p, hsa-miR-1185-1-3p, hsa-miR-1185-2-3p, hsa-miR-1197, hsa-miR-122-5p, hsa-miR-1233-3p, hsa-miR-1237-5p, hsa-miR-124-3p, hsa-miR-1250-5p, hsa-miR-1257, hsa-miR-125a-3p, hsa-miR-125a-5p, hsa-miR-125b-2-3p, hsa-miR-127-5p, hsa-miR-1271-3p, hsa-miR-1276,
hsa-miR-1277-5p, hsa-miR-1281, hsa-miR-1285-5p, hsa-miR-129-5p, hsa-miR-1303, hsa-miR-1305, hsa-miR-1306-5p, hsa-miR-136-3p, hsa-miR-138-2-3p, hsa-miR-146a-3p, hsa-miR-150-5p, hsa-miR-155-3p, hsa-miR-155-5p, hsa-miR-15a-5p, hsa-miR-15b-5p, hsa-miR-16-5p, hsa-miR-17-5p, hsa-miR-181a-2-3p, hsa-miR-1825, hsa-miR-185-5p, hsa-miR-186-3p, hsa-miR-186-5p, hsa-miR-187-5p, hsa-miR-18a-3p, hsa-miR-18a-5p,
hsa-miR-190a-3p, hsa-miR-1911-3p, hsa-miR-1914-3p, hsa-miR-1914-5p, hsa-miR-192-5p, hsa-miR-193a-3p, hsa-miR-193b-3p, hsa-miR-193b-5p, hsa-miR-195-5p, hsa-miR-196a-5p, hsa-miR-197-3p, hsa-miR-199a-5p, hsa-miR-199b-5p, hsa-miR-203b-3p, hsa-miR-204-3p, hsa-miR-20a-5p, hsa-miR-20b-5p, hsa-miR-21-5p, hsa-miR-210-3p, hsa-miR-2110, hsa-miR-2113, hsa-miR-212-5p, hsa-miR-214-3p, hsa-miR-216b-3p, hsa-miR-218-5p,
hsa-miR-221-5p, hsa-miR-23b-3p, hsa-miR-25-5p, hsa-miR-2681-5p, hsa-miR-2682-5p, hsa-miR-26a-5p, hsa-miR-26b-5p, hsa-miR-28-5p, hsa-miR-296-3p, hsa-miR-302a-3p, hsa-miR-302b-3p, hsa-miR-302c-3p, hsa-miR-302d-3p, hsa-miR-302e, hsa-miR-30a-5p, hsa-miR-30b-5p, hsa-miR-30c-5p, hsa-miR-30d-5p, hsa-miR-30e-5p, hsa-miR-3124-3p, hsa-miR-3133, hsa-miR-3135a, hsa-miR-3136-3p, hsa-miR-3139, hsa-miR-3148,
hsa-miR-3150b-3p, hsa-miR-3151-3p, hsa-miR-3155a, hsa-miR-3155b, hsa-miR-3158-3p, hsa-miR-3160-3p, hsa-miR-3160-5p, hsa-miR-3161, hsa-miR-3170, hsa-miR-3171, hsa-miR-3178, hsa-miR-3179, hsa-miR-3180, hsa-miR-3180-3p, hsa-miR-3184-5p, hsa-miR-3187-3p, hsa-miR-3189-3p, hsa-miR-3191-5p, hsa-miR-3196, hsa-miR-32-5p, hsa-miR-3202, hsa-miR-320a-3p, hsa-miR-324-5p, hsa-miR-329-3p, hsa-miR-335-5p,
hsa-miR-339-5p, hsa-miR-33a-5p, hsa-miR-33b-5p, hsa-miR-340-5p, hsa-miR-342-3p, hsa-miR-34a-5p, hsa-miR-34b-5p, hsa-miR-3606-3p, hsa-miR-3611, hsa-miR-3619-5p, hsa-miR-362-3p, hsa-miR-3622a-3p, hsa-miR-3622a-5p, hsa-miR-3622b-3p, hsa-miR-3665, hsa-miR-3667-3p, hsa-miR-3685, hsa-miR-3689d, hsa-miR-3692-3p, hsa-miR-372-3p, hsa-miR-373-3p, hsa-miR-375-3p, hsa-miR-378a-5p, hsa-miR-384, hsa-miR-3924,
hsa-miR-3929, hsa-miR-3934-5p, hsa-miR-3960, hsa-miR-3976, hsa-miR-3978, hsa-miR-410-3p, hsa-miR-411-5p, hsa-miR-421, hsa-miR-423-5p, hsa-miR-424-5p, hsa-miR-4271, hsa-miR-4279, hsa-miR-4282, hsa-miR-4290, hsa-miR-431-5p, hsa-miR-4311, hsa-miR-4423-3p, hsa-miR-4435, hsa-miR-4436b-5p, hsa-miR-4438, hsa-miR-4457, hsa-miR-4467, hsa-miR-4478, hsa-miR-4480, hsa-miR-4488,
hsa-miR-449c-5p, hsa-miR-4501, hsa-miR-4506, hsa-miR-4514, hsa-miR-452-3p, hsa-miR-4524a-3p, hsa-miR-4524b-3p, hsa-miR-4632-3p, hsa-miR-4635, hsa-miR-4642, hsa-miR-4645-5p, hsa-miR-4646-5p, hsa-miR-4668-3p, hsa-miR-4670-3p, hsa-miR-4673, hsa-miR-4680-5p, hsa-miR-4683, hsa-miR-4687-3p, hsa-miR-4688, hsa-miR-4692, hsa-miR-4695-3p, hsa-miR-4697-5p, hsa-miR-4699-3p, hsa-miR-4701-5p, hsa-miR-4710,
hsa-miR-4714-3p, hsa-miR-4716-5p, hsa-miR-4720-5p, hsa-miR-4722-5p, hsa-miR-4725-3p, hsa-miR-4731-5p, hsa-miR-4735-5p, hsa-miR-4746-3p, hsa-miR-4747-3p, hsa-miR-4747-5p, hsa-miR-4755-3p, hsa-miR-4757-5p, hsa-miR-4766-5p, hsa-miR-4775, hsa-miR-4778-3p, hsa-miR-4781-3p, hsa-miR-4784, hsa-miR-4789-5p, hsa-miR-4799-3p, hsa-miR-483-5p, hsa-miR-484, hsa-miR-488-5p, hsa-miR-494-3p, hsa-miR-496, hsa-miR-497-3p,
hsa-miR-497-5p, hsa-miR-5000-5p, hsa-miR-5006-5p, hsa-miR-500a-5p, hsa-miR-501-5p, hsa-miR-5010-3p, hsa-miR-5011-5p, hsa-miR-502-5p, hsa-miR-503-5p, hsa-miR-507, hsa-miR-5089-5p, hsa-miR-511-5p, hsa-miR-512-3p, hsa-miR-513a-3p, hsa-miR-513b-5p, hsa-miR-513c-3p, hsa-miR-5193, hsa-miR-5194, hsa-miR-5196-5p, hsa-miR-519a-3p, hsa-miR-519b-3p, hsa-miR-519c-3p, hsa-miR-519d-3p, hsa-miR-520a-3p, hsa-miR-520b-3p,
hsa-miR-520c-3p, hsa-miR-520d-3p, hsa-miR-520e-3p, hsa-miR-520g-3p, hsa-miR-520h, hsa-miR-526b-3p, hsa-miR-541-3p, hsa-miR-544a, hsa-miR-548aa, hsa-miR-548ac, hsa-miR-548ap-3p, hsa-miR-548au-3p, hsa-miR-548bb-3p, hsa-miR-548d-3p, hsa-miR-548h-3p, hsa-miR-548s, hsa-miR-548t-3p, hsa-miR-548z, hsa-miR-550a-3-5p, hsa-miR-550a-5p, hsa-miR-550b-2-5p, hsa-miR-557, hsa-miR-5571-5p, hsa-miR-5580-3p, hsa-miR-5582-5p,
hsa-miR-5588-5p, hsa-miR-5589-5p, hsa-miR-5692a, hsa-miR-5693, hsa-miR-5697, hsa-miR-583, hsa-miR-588, hsa-miR-590-3p, hsa-miR-598-5p, hsa-miR-599, hsa-miR-603, hsa-miR-6072, hsa-miR-6083, hsa-miR-6124, hsa-miR-615-3p, hsa-miR-6165, hsa-miR-619-5p, hsa-miR-633, hsa-miR-640, hsa-miR-642a-5p, hsa-miR-647, hsa-miR-6504-3p, hsa-miR-6506-5p, hsa-miR-6509-3p, hsa-miR-654-5p,
hsa-miR-658, hsa-miR-660-3p, hsa-miR-6728-3p, hsa-miR-6730-3p, hsa-miR-6734-3p, hsa-miR-6734-5p, hsa-miR-6738-5p, hsa-miR-6743-5p, hsa-miR-6744-3p, hsa-miR-6744-5p, hsa-miR-6749-3p, hsa-miR-6752-3p, hsa-miR-6753-5p, hsa-miR-6768-5p, hsa-miR-6776-3p, hsa-miR-6779-3p, hsa-miR-6780b-5p, hsa-miR-6785-3p, hsa-miR-6786-5p, hsa-miR-6790-3p, hsa-miR-6795-3p, hsa-miR-6799-5p, hsa-miR-6801-3p, hsa-miR-6805-5p, hsa-miR-6806-5p,
hsa-miR-6807-5p, hsa-miR-6810-3p, hsa-miR-6816-5p, hsa-miR-6821-3p, hsa-miR-6822-3p, hsa-miR-6823-5p, hsa-miR-6825-5p, hsa-miR-6826-3p, hsa-miR-6828-5p, hsa-miR-6830-3p, hsa-miR-6832-5p, hsa-miR-6838-5p, hsa-miR-6845-3p, hsa-miR-6846-3p, hsa-miR-6847-5p, hsa-miR-6851-5p, hsa-miR-6853-5p, hsa-miR-6855-5p, hsa-miR-6875-3p, hsa-miR-6878-3p, hsa-miR-6880-5p, hsa-miR-6886-3p, hsa-miR-6888-5p, hsa-miR-6889-3p, hsa-miR-6890-5p,
hsa-miR-6891-3p, hsa-miR-708-5p, hsa-miR-7106-3p, hsa-miR-7113-3p, hsa-miR-7151-3p, hsa-miR-7155-3p, hsa-miR-7158-3p, hsa-miR-760, hsa-miR-761, hsa-miR-764, hsa-miR-7705, hsa-miR-7849-3p, hsa-miR-7854-3p, hsa-miR-7974, hsa-miR-7977, hsa-miR-8057, hsa-miR-8072, hsa-miR-8073, hsa-miR-8088, hsa-miR-8485, hsa-miR-873-5p, hsa-miR-877-3p, hsa-miR-888-3p, hsa-miR-888-5p, hsa-miR-92a-3p,
hsa-miR-92b-3p, hsa-miR-93-3p, hsa-miR-93-5p, hsa-miR-935, hsa-miR-938, hsa-miR-98-3p, hsa-miR-99a-5p
